Gene list: KLF4 18555785 ChIP-Seq MESCs Mouse
Species: Mus musculus
Database: Enrichr library ChEA 2022
Study: PMID:18555785
Set type: target genes near binding peaks of a transcription factor in ChIP experiments
Resource: https://maayanlab.cloud/chea3/

Genes (1830):
Tatdn2, Ccni, Tob1, Spata1, Gtpbp2, Fcho1, Gse1, Hint3, Sumf2, Adipor1, Dctn4, Rassf5, Arl8b, Cldn4, Calm3, Sema4b, Slc25a27, Cab39, Glis2, Rac1, Glt8d1, Xpo6, Cfl1, Slc12a9, Setd6,
Kcnk5, Npm3, Polb, Aph1a, Abl2, Ciao1, Cdr2, Ctdspl2, Ppara, Cth, Ube2o, Eif4b, Uqcrh, Atxn2l, Prkaa1, Cyb5r1, Slc16a1, Bap1, Magi1, Spata6, Glipr2, Eef2k, Itga2, Pigp, Rab5a, Dhrs13,
Tmem179, Kif16b, Toe1, Csnk1g1, Gfod1, Dmrt1, Snip1, Bmper, Cox19, Hvcn1, Rpl37, Bud13, Commd2, Ninj1, Eefsec, Bspry, Mybl1, Kctd20, Stat2, Gabarap, Rpp25, Zdhhc18, Acbd3, Csnk2a1, Atad3a,
Nmt2, Tubgcp2, Crlf3, Grpel2, Lrpprc, Sulf2, Hoxc13, Abcg4, Afg2a, Lmx1b, Paqr8, Itgb1, Trpm7, Rgma, Trip13, Armc7, Ifitm3, Cdk2, Ttc4, Gls, Kctd19, Dync1h1, Tbc1d15, Azi2, Rps8,
Cst3, Snrpd3, Snd1, Nanog, Pygl, Opa3, Slc22a4, Dhx32, Fdps, Prkaca, Zhx1, Adm, Tspan17, Krt18, Nup188, Mtss1, Unc45a, Fchsd2, Cox17, Crip2, Pkp2, Avpi1, Vcpip1, Hspa12a, Ran,
Olfm1, Pxmp2, Prcp, Comt, Cnot8, Lfng, Slc1a1, Btf3, Nid2, Plekhg2, Kras, Slc12a8, Dgkz, Nrtn, Tprkb, Baz1b, Tspan1, Drc5, Cggbp1, Ap2a1, Zc3h15, Cxxc1, Elmo3, Fbxo30, Uchl5,
Msi2, Xrcc3, Rab24, Rassf3, Morn1, Opn3, Bmp8a, Fbxo45, Lrrc57, Ric8b, Itpkc, Lrrfip2, Adrm1, Tcfl5, Cog1, Acot8, Sc5d, Syt7, Canx, Tmem53, Eif4enif1, Mrpl50, Tmem134, Mobp, Acads,
Retsat, Ccnl1, Afmid, Tmpo, Rheb, Steap1, Iqgap3, Cops6, Mkln1, Gpr137, Impa2, Dnajc1, Stard4, Ppp1r7, B3gat3, Akap8, Wnt6, Cib1, Zdhhc3, Rab8b, Ldlrap1, Ncapd2, Pnpla8, Adi1, Rps6ka5,
Gamt, Nup107, Stk32a, Narf, Eif4a2, Pld3, Pcsk4, Ift140, Hsf5, Pdcd5, Epn1, Wdr53, Mrps18b, Ica1, Tapbp, Ppm1g, Fbxw8, Pak1ip1, Bcs1l, Ddost, Bysl, Lsm12, Supt6, Trappc5, Tcf4,
Ogdhl, Sdccag8, Chmp2a, Stk24, Tube1, Tmem126b, Chchd7, Fbxl18, Scrib, Ifrd2, Ipmk, Hic2, Clk4, Klhl2, Gm2a, Efhd2, Ptgfr, Mrpl18, Maz, Rbm22, Pabpc1, Drg1, Ndrg1, Cox7a1, Ap2s1, Snf8,
Pde8a, Mllt6, Prdx3, Efnb3, Pou5f1, Rnmt, Trim15, Ttc13, Dut, Prkar1a, Rbpms, Ing2, Grsf1, Itpr3, Col6a2, Ptov1, Ncoa3, Llgl1, Iscu, Bmpr1a, Rassf1, Ntng2, Paics, Pomp, Psme4,
Sec14l1, Rnf149, Ube2g2, Mtmr4, Foxk1, Hcfc1, Pa2g4, Cast, Usp22, Bard1, Pafah1b3, Aste1, Dst, Taf10, Mrpl40, Wdr48, Akt1s1, Gdi1, Arl4a, Mars2, Eea1, Slc44a3, Slc25a42, Brd9, Xpo1,
Ap3d1, Bola3, Hdgf, Zcchc7, Pard6a, Usp12, Gatad2a, Cd109, Usp13, Insr, Znrf1, Tex264, Cdh5, Pcgf3, Ctr9, Cyp1b1, Gnmt, Slc25a23, Abl1, Cbfb, Arhgef2, E2f1, Ubtd1, Klf5, Pop7,
Hagh, Fbxo5, Cox5a, Abt1, Esf1, Snapc3, Crhr1, Cpne4, Hps5, Dnali1, Wdr36, Entpd7, Hmgcll1, Mybbp1a, Wwc2, Myh9, Rps11, Pygo2, Gtpbp6, Cct3, Mxd3, Slc1a5, Mrpl1, Osr2, Acadl,
U2af1, Rps6ka2, Map4k2, Isyna1, Hint1, Dhx33, Foxq1, Top3a, Herpud2, Katnb1, Add1, Ngfr, Foxa3, Leprotl1, Uvrag, Ebna1bp2, Pgm2l1, Dpy19l4, Mta2, Lrrc42, Anapc2, Snx21, Prokr2, Ptms, Amotl2,
Mtrf1l, Psap, Hunk, Lrrc61, Phf5a, Stat6, Sacm1l, Rps3a1, Csrp1, Rmnd5a, Cabin1, Tmem123, Luc7l2, Wipf2, Rb1, Tmem106c, Ttf2, Pdss2, Mid1ip1, Tbc1d17, Foxd3, Arl8a, Zxdc, Smg7, Reep6,
St13, Adh5, Dnajc6, Klhl21, Idi1, Rraga, Cadm4, Rev1, Sumo2, Cyp39a1, Dpp7, Plxnb1, Tsc22d1, Oplah, Agpat5, Ppp1cc, Arv1, Fkbp9, Spag7, Zc3h12a, Kcnk6, Srr, Pcf11, Snx10, Gabbr1,
Nxph4, Dbf4, Gps1, Acbd4, Gtf2a2, Rps15, Ctcf, Ints12, Aldh6a1, Lrrc8a, Ptpn21, Zkscan3, Atp10d, Hps3, Stxbp2, Itsn1, Tmem74, Ppp2cb, Ap1g1, Plekhg4, Rapgef6, Kctd9, Zfp42, Ahrr, Vapa,
Msh5, Irak2, Sh3glb1, Qrich1, Ap2m1, Icmt, Asxl2, Acyp1, Hmgcl, Mon2, Zfhx2, Sh2b1, Rc3h1, Mtfr1, Nr4a1, Sertad2, Rxra, Tspan14, Sdc3, Ifrd1, Akap1, Rasl12, Mtdh, Actr2, Acvr1b,
Ahcyl1, Yme1l1, Bcl2l12, Mecr, Senp3, Cnot7, Pdss1, Mef2a, Mcoln1, Park7, Cpsf3, Rpl23, Fbxo2, Pcbp1, Dok4, Rbbp8, P4ha2, Klf4, Lrsam1, Tspan15, Hmgb2, Frat2, Tcea3, Ptma, Rbpj,
Pcnp, Cmtm7, Arf4, Prdm14, Lgi4, Mphosph6, Hddc3, Klhl34, Stk38, Ppib, Atg4d, Tmem177, Ankrd28, Fsd1l, Fxyd4, Aco2, Por, Pkn3, Slc4a11, Vdac3, Mast1, Junb, Creb3, Map3k4, Unc50,
Rbm4b, B4galt7, Cbll1, Chchd4, Calcoco1, Faf1, Ccnf, Mpnd, Gli3, Trim41, Csk, Vps4a, Usp32, Cpt1b, Cnn3, Sfrp1, Lonp2, Donson, Ecd, Ndufs7, Pus7, Tbl1xr1, Stag1, Slc25a22, Gpbp1l1,
Impdh2, Tomm7, Hs1bp3, Ttc9b, Inppl1, Cnnm3, Smarcd1, Rab3d, Tuba1b, Mynn, Syncrip, Wdr4, Irf1, Osbpl1a, Sco1, Carm1, Anapc7, S100pbp, Tmed3, Anxa11, Yes1, Ypel1, Mgmt, Nutf2, Atp1b3,
Ppl, Tmsb10, Abhd2, Kpna1, Dlgap4, Fabp3, Rnf13, Tmem65, Ddx31, Comtd1, Itfg1, F2rl1, Igf1r, Mbtps1, Uxs1, Tbc1d10c, Dguok, Trrap, Mgll, Rdm1, Slc25a39, Habp4, Ahctf1, Rps25, Trim28,
Rwdd1, Ttll1, Tbc1d24, Zic5, Lrfn4, Arl5b, Ncapg2, Tiparp, Arid1a, Tfrc, Notch2, Foxm1, Il15, Rnf185, Fcho2, Rsrc2, Stip1, Kif1b, Tcp11, Ndufa7, Cnbp, Dbnl, Zmym6, Clcn6, Fancg,
Ift54, Lrrc20, Phospho1, Pgbd5, Rcn1, Rasa2, Mmp17, Serpinb5, Slc35e1, Usp42, Ddx41, Crtc1, Phf1, Sbf1, Pgpep1, Irgq, Mrpl17, Efnb2, Prkab2, Rpsa, Ndrg2, Hexb, Glrx5, Wee1, Tex10,
Siva1, Vps37a, Tigd5, Smpd3, Fubp3, Ccnl2, Usp15, Ripply1, Blvrb, Adm2, Prmt7, Cdh3, Arhgef18, Asb1, Tbrg4, Spag9, Dazap1, Srrm1, Hook1, Kcnma1, Aldh7a1, Sdf4, Tgif1, Nags, Golga2,
Ttc33, Nomo1, Ablim3, Lmtk2, Ccdc28a, Dkkl1, Ctnnal1, Cebpg, Sox12, Mtx1, Pard6b, Bptf, Rock1, Tbk1, Nova2, Taf5l, Deaf1, Zbtb37, Zranb2, Bcat2, Raver2, Trim71, Ykt6, Snn, Vwa2,
Etnk2, Bag1, Spata2l, Zfand3, Rnf2, Apaf1, Dazap2, Tmem132e, Vac14, Napb, Vamp3, Atad2, Oaz2, Rhog, Arhgap12, Slc29a3, Rab5c, Slc17a5, Cdkn2aip, Patz1, Slc33a2, Rnf11, Sox15, Ube4b, Gk5,
Alkbh5, Ankrd37, Dcps, Med9, Mxd4, Fbxl6, Midn, Hey2, Zc3h14, Lsm4, Nuak1, Usp43, Cx3cl1, Mrpl12, Mapk7, Tmem127, Pmvk, Metrnl, Tpk1, Clcn3, Pola2, Erp29, Cbr3, Ephb4, Mef2d,
Plekhf2, Rsbn1l, Tmem171, Ddah2, Spc25, Lrp10, Nol9, Pnpla3, Acadm, Etf1, Rgl2, Poldip3, Trim25, Trip4, Mycbp, Cd68, Phlda3, Lars2, Tradd, Sltm, Tnfrsf12a, Pde4a, Gnb1l, Upf1, Msi1,
Brwd1, Txnrd1, Zfp28, Ccdc92, Lrrc1, Csnk2a2, Got2, Jph1, Galnt1, Limk1, Ppp1r10, Ddx54, Mrps17, Znrf2, Brdt, Phyh, Tgif2, Cdca4, Ptpra, Eps15, Syt1, Fbxl3, D2hgdh, Atxn2, Elf1,
Nsmce2, Nup133, Chmp7, Icam5, Znhit2, Pdlim1, C1qbp, Nuf2, Dtx4, B3galnt2, Rnf44, Thbs3, E2f5, Fzd10, Cblc, Slc4a3, P2ry2, Eya3, Snai3, Mrps2, Man2c1, Ddx5, Nfat5, Reep1, Gnao1,
Rps19, Wtap, Mfap3l, Lin52, Tmem135, Exosc7, Slc5a11, Ccdc83, Lgals3, Fastk, Ipo13, Cd47, Tyw1, Pik3cb, Atp12a, Hoxa1, Ube2n, Xbp1, Dcun1d2, Prdm4, Serinc3, Mrps33, Ube2d3, Thap7, Ppp1r11,
Mphosph10, Usp10, Dapk2, Igsf3, Actn1, Vps26a, Smndc1, Ulk2, Gpx4, Ncoa5, Sorcs2, Rps6ka3, Kcns3, Spire2, Tdrd3, Spry1, Cryba4, Pdcd10, Snap29, Mybl2, Foxo6, Uaca, Atp2a3, Cchcr1, Fbxo31,
Sec11a, Dclre1a, Sec13, Homer3, Trim59, B3gnt2, Gan, Rybp, Pkn2, Srp19, Phkb, Rnf14, Rpl21, Gltp, Hs6st1, Tsen34, Hipk1, Tmem41b, Gfra2, Alg14, Fgfr4, Sh2b2, Fbxo44, Nfrkb, Fnbp1l,
Rasgrp1, Pou2f1, Ankrd6, Pipox, Crabp1, Ppfibp1, Dap3, Gart, Polg2, Capza2, Ranbp2, Notch4, Rcbtb1, Ywhaq, Smad3, Tmie, Yeats4, Phf23, Chmp5, Dmc1, Ethe1, Mcee, Isoc1, Ucp2, Ube2r2,
Cpeb2, Tacc1, Rev3l, Hemk1, Zdhhc24, Ostm1, Pdk3, Nxf1, Ywhab, Slc6a7, Psip1, Erlin1, Ranbp17, Gpsm2, Rnf167, Usp30, Stk40, Tob2, Prr15, Clcn2, Usf2, Hook3, Epb41l5, Barx2, Ptpn6,
Cdc42, Ppm1a, Prdm2, Plekha2, Thap3, Ccr9, Cmtm6, Etfa, Rps28, Angptl2, Anxa2, Zbtb6, Ift57, Thumpd1, B4galt5, Banp, Stx16, Socs2, Stra8, Ttc9c, Cdc34, Map2k3, Ssr1, Klhdc3, Ssna1,
Pabpc4, Brpf1, Cct4, Ppp1r14a, Cpsf6, Trappc1, Atp8b3, Med4, Cacna1h, Trim35, Megf11, Gpc4, Apba1, Mrpl51, Parp1, Ywhag, Id3, Arf1, Dpysl2, Nes, Arsi, Sap18, Ms4a13, Adipor2, Calm1,
Me2, Snx11, Mreg, Churc1, Slbp, Mlf2, Igf2bp3, Ugdh, Krabd3, Gabpb1, Wars2, Cyb5b, Tubb2a, Cstb, Pick1, Polr2e, Nt5dc1, Ube2d1, Smyd5, Fyn, Aldh16a1, Ssb, Rpl12, Nek7, Smarcc1,
Mfap3, Ahi1, Arl2bp, Nip7, Erbb2, Btbd9, Igsf8, Cripto, Set, Rpl22l1, Asns, Msh6, Eif2b5, Lig1, Dap, Spry4, Prpf3, Wiz, Dstn, Dtd1, Ppp2r5b, Gga3, Camk2d, Csnk1a1, Hadha,
Hspa2, Mad2l2, Agk, Sgtb, Rtel1, B3gnt8, Klhl22, Mif, Nt5dc3, Ehd1, Nup160, Hipk2, Pif1, Rfx1, Arih1, Irf3, Unc119, Tmem54, Ddi2, Fbxo6, Stx2, Rfc1, Dr1, Rpl22, Ccdc68,
Glod4, Fads1, Cct6a, Kdelr3, Tle6, Arl15, Gtpbp4, Plscr3, Hs3st3a1, Nup50, Eif4h, Mthfr, Xrn1, Tef, Wwc1, Slc13a2, Shq1, Evpl, Myo9b, Zyg11b, Serac1, Anxa5, Rnf7, Fus, Kif11,
Mnd1, Gdpd3, Otud4, Angel1, Letmd1, Bcap31, Ivns1abp, Slc25a35, Snupn, Pigz, Ddit4l, Itgb3bp, Cc2d1b, Nvl, Cdk4, Sgcb, Psmd2, Larp6, Tsc22d4, Dmwd, Map1lc3b, Ppm1j, St14, Sp4, Xpnpep3,
Vgf, Mical1, Zbtb7a, Irf6, Nsun2, Cdc42se2, Abcc4, Pawr, Anxa7, Csnk1g2, Igsf9, Fank1, Pja2, Eef1b2, Ppp2ca, Rangap1, B3gnt5, Unc13a, Stx12, Dusp10, Actr3, Fgfr3, Zfp41, Cited2, Glp1r,
Nfyc, Slc12a4, Cenpf, Chd9, Tbp, Eef1a1, Ror2, Slc30a6, Sod1, Zfp3, Il17rc, Tle4, Brpf3, Calu, Nup62, Mfn2, Gnpat, Tmem25, Sin3b, Atp13a1, Cc2d1a, Prelid2, Ap1g2, Alkbh7, Tmco6,
Luzp1, Anln, Hspb1, Hivep3, Bag4, Prodh, Vamp4, Prkag1, Elmod2, Aco1, Clip2, Zdhhc12, Praf2, Strn, Polr3b, Klf3, Polr3f, Arl6, Fpgs, Rasgrp2, Txndc11, Tcf19, Krtcap2, Smyd4, Fbxl8,
Gtf3c4, Eif2s1, Spryd3, Mmaa, Wnt7b, Rnf166, Dsn1, Lhb, Ankra2, Wnt8a, Ptp4a1, Abi1, Nfe2l2, Ndufb5, Eif2ak2, Cfap263, Pim1, Pcna, Mfge8, Trim3, Celsr1, E2f7, Bsdc1, Oxct1, Tomm40,
Lsm1, Shoc2, Prr11, Ech1, Man1c1, Cdk5rap1, Nfyb, Ncaph2, Higd1a, Htatsf1, Rbm38, Rpa1, Ncaph, Fzd2, Ubqln4, Uhrf1, Mgat4b, Nme2, Tmc6, Zfand2a, Klhl11, Sh3gl1, Mrps7, Gins3, Mtmr12,
Utp15, Flii, Rpl8, Tnfaip8l1, Grn, Crb3, Pole, Gpr155, Traf6, Myb, Rarg, B3gnt7, Anp32b, Cryzl1, Mbd6, Stk11ip, Nt5c2, Tnfaip1, Dll4, Serpini1, Mastl, Sqle, Rps2, Atic, Gtf2h1,
Lama1, Socs3, Rab43, Ube2z, Glg1, Smad2, L2hgdh, Azin1, Rassf7, Fbxl14, Foxd2, Rpl41, Morc3, Tdrd1, Tpt1, Slc25a13, Bmp8b, Dusp7, Ankrd17, Zfyve1, Notch1, Mrpl16, Stk35, Snx14, Cyp2s1,
Thoc1, Repin1, Nqo2, Tal2, Bckdha, Chsy1, Agpat2, Sft2d2, Ctdp1, Sntb2, Tbcd, Slc39a6, Psen1, Cltb, Ralbp1, Utrn, Eif4e2, Lnx2, Prkci, Psd4, Rpl5, Spint1, Mrpl15, Hsp90ab1, Capn1,
Dnaja2, Tcp1, Etv3, Cdc42se1, Atp6v1b2, Cd164, Lrrfip1, Atf3, Zfand2b, Cltc, Lyar, Ppp1r12a, Ppp1cb, Amigo2, Txndc9, Cdc42bpb, Ckap4, Ptch2, Fnbp1, Arl2, Amdhd2, Spsb1, Tmem33, Txnip, Alox12,
Pik3r1, Pdlim5, Sema6a, Tmsb4x, Bcl7c, Hira, Dimt1, Ldb1, Ndufs1, Ube4a, Git1, Sdc4, Utp18, Polr2d, Ndel1, Kif15, Apba2, Baiap2, Scube3, Fbxo38, Agpat4, Ripk3, Ddx11, Glis1, Bad,
Gipc1, Ankmy1, Adcy3, Per2, Map4k4, Rock2, Gda, Slc25a16, Snx5, Calr, Neil2, Pde11a, Adrb2, Cnih3, Hdlbp, Rnf130, Cdkn1c, Actn4, Sf3a1, Rab23, Jak2, Ahdc1, Rdx, Pfdn2, Ppih, Mdh2,
Nek11, Whr1, Map4k3, Wbp2, Ncbp2, Unc5a, Senp5, Hspd1, Seh1l, Msh2, Parp2, Cks2, Fyttd1, Scfd1, Rps5, Rps15a, Pabpn1, Map3k6, Lrp11, Acly, Herc4, Polr1e, Mettl8, Copg2, Abca3,
Lnpep, Aip, Ywhaz, Fbxo36, Tnfrsf13c, Kndc1, Tiprl, Slc22a5, Tkt, Pou2f2, Uap1, Polr3h, Bnip3, Ppif, Acp5, Arhgap28, Sphk1, Bccip, Hspe1, Ptk2b, Spin1, Dnajb1, Aacs, Fkbp4, Optn,
Heatr3, Tbc1d13, Galns, Fscn1, Fkbp3, Rabif, Ripk1, Vps11, Mier2, Cdkl1, Btbd7, Lsm3, Pacs1, Sertad1, Echs1, Gtf2h5, Hipk3, Arpc5l, Clpb, Plekhg3, Khdrbs1, Hsd17b11, Tbc1d9b, Sos1, Tra2a,
Slc5a6, Gnptab, Tcea1, Lrp6, Acaa2, Ankrd10, Rif1, Vwa1, Lypla2, Cbln3, Ankrd9, Nras, Mbtd1, Cldn3, Skap2, Fdft1, Dvl2, Kntc1, Dgat1, Bcr, Irak3, Ankrd42, Cbl, Nmnat1, Slc7a6os,
Ppia, Rrn3, Mllt11, Serinc1, Ergic3, Sf3b1, Cit, Adsl, Nek2, Depdc7, Ly6e, Dennd2c, Stard6, Mettl6, Pwp1, Col5a1, Tmod3, Hck, Smap1, Riok1, Zbtb44, Immt, Clptm1, Cenpa, Rbpms2,
Gtf2f2, Akap12, Pdik1l, Ttc14, Casp9, Lpgat1, Cdk5, Supt3, Coq9, Sestd1, Wdr55, Nxt1, Ube2g1, Pgm1, Esd, Xpo5, Tmem43, Skp2, Ctnnb1, Trim46, Lemd2, Nr2f6, Tpst2, Chst8, Ier2,
Polr2i, Klf16, Spata22, Katnal1, Cdkl3, Kcnb1, Nipa2, Lman1, Fbxo15, Trim13, Senp8, Sar1a, Cops7b, Plag1, Fgf3, Baiap2l1, Ing1, Tmem141, Klrg2, Cyfip1, Diablo, Abtb1, Foxh1, Sdcbp, Dyrk3,
Lman2, Sccpdh, Rreb1, Arhgef17, Sgpl1, Bcl7b, Tram1l1, Ppp1ca, Abcd1, Thbd, Arid3a, Mthfd1, Atg4b, Ccs, Tfdp2, Farp1, Trim26, Twsg1, Gpd1l, Ctnna1, Stard3nl, Eps15l1, Tuba1c, Mad2l1bp, Stk39,
Ercc6l, Tbrg1, Esrra, Fkbp1a, Gtf3c5, Arpc4, Neil3, Tmem63c, Trim27, Cyp27a1, Gtf2a1, Acot9, Cog8, Tst, Pdzd11, Arrdc1, Bcl10, Spata20, Pard3, Cnot2, Pycard, Ube3b, Vps37c, Rnaseh2b, Anxa8,
Tas1r1, Bace2, Sirt1, Slc16a9, Ccm2, Trim7, Ppm1b, Thoc6, Hexim1, Tbx20, Unc13d, Rab35, Klc1, Srgap1, Pmaip1, Usp27x, Gpr35, Gfer, Tep1, Pitpnb, Chst11, Helb, Alg6, Atp10a, Eif5,
B3galt4, Nfatc3, Tmed6, Lamb2, Fbxo21, Dync1i2, Zbtb5, Brd1, Trappc2l, Lin7b, Rfx3, Ppp1r14b, Klf10, Ddx55, Sort1, Slc12a7, Parp6, Lhx5, Rfc4, Gfm2, Klhl20, Coro7, Zmym1, Psmd14, Wwox,
Rnf170, Adcy7, Pcmtd1, Krcc1, Krit1, Lmbr1, Cul3, Cenpq, Kif3b, Slc30a9, Ptprn2, Fbxo39, Prdx1, Pacs2, Uspl1, Ttll3, Mnt, Ntan1, Morc1, Ears2, Rer1, Pelp1, Ass1, Aff4, Chmp1b,
Styxl1, Sh2b3, Isca1, Polr3d, Plekhg5, Ccne1, Trim56, Son, Smox, Lzic, Sec61a1, Mafk, Dtl, Arvcf, Kif2a, Chst12, Adam17, Mov10, Srpk1, Polr2a, Uhrf2, Mrpl47, Ppil1, Kcna4, Plod1,
Rtn4r, Crbn, Ptprj, Sbds, Camta1, Riok2, Tert, Pld2, Zfpm1, Nppb, Cct7, Zmynd12, Actn3, Rbm34, Tmem64, Gcnt1, Rtn4, Exosc5, Plekhh3, Coro1c, Cdc27, Hlf, Gpt2, Slc25a1, Nod2,
Gfod2, Camk1d, Rap2b, Cdkn1a, Gprc5a, Abi2, Rps6ka1, Birc5, Acss2, Nit1, Rnase4, Epb41l1, Nbl1, Foxn2, Prrc1, Eno1, Wasf2, Suz12, Lmnb1, Syngr1, Eif4a1, Rfng, L1td1, Pdcd6, Cdc16, Cbln1,
Mapk9, Pofut2, Zdhhc23, Tmem131, Thrap3, Als2cl, Tusc1, Mrps15, Tspo, Cbx7, E2f8, Ppp1r16a, Ppp1r15b, Pdk1, Nuak2, Mif4gd, Mad1l1, Sdad1, A4galt, Gpx1, Pdrg1, Rap2a, Wdfy2, Cnot10, Abcf3,
Prkab1, Pomgnt1, Tor2a, Hes2, Acp2, Smoc1, Cpt1c, Trip12, Zfp64, Gnpda1, Sorbs3, Rad54l, Rab12, Cry2, Lgals8, Tssk6, Polr3g, Lrrc8d, Dner, Cep78, Rapgef1, Smc2, Ddx42, Ly6h, Efna3,
Ltbp2
